cfa-miR-143
Canis lupus familiaris, miRDB v6.0

Method: targets predicted by MirTarget, scored from 50 to 100; a score above 80 is most likely real

Predicted targets, score 80 to 90 (70):
ABHD14A, ADD3, AHCYL1, ALS2, ASB4, ATP10B, BAG3, BRWD3, CCDC82, CD34, CH25H, CMPK1, CMSS1, CNOT9, CNTD1, COL11A1, COL6A5, CPD, DCLK1, DIP2B, ERAP2, ERBB3, F2RL2, FAM111A, FGF9,
FNIP2, FRMD5, FRS2, FSCN1, GABARAPL1, GALNT17, GIGYF2, GPR183, GPRC6A, HOXA5, IL33R, IL37, INSYN2A, LARP4, LMAN1, LOC100688842, LRP12, MED19, MOBP, NCBP1, NECAP1, NUS1, PARP9, PERP, PHACTR4,
POLR1B, PPM1E, PTPN13, RADX, RSRC2, SH3PXD2A, SLC71A2, ST8SIA3, STRN3, SYNCRIP, TANC2, TES, TMEM41B, TSHR, UNC5A, XCR1, ZFP3, ZNF148, ZNF268, ZWINT

Predicted targets, score 90 to 100 (20):
KIF3B, VPS37A, MYO6, POPDC3, GK, ARHGAP26, CRELD1, MEDAG, NCF4, CD86, CALN1, VPS13C, TRAPPC8, PHF6, DDX50, IGFBP5, ABL2, SETDB2, AKAP6, FMO3

Transcript models since retired from RefSeq, score 80 or more (127):
- XM_005639384
- XM_014107754
- XM_857278
- XM_005625611
- XM_005639385
- XM_845104
- XM_003434094
- XM_014110284
- XM_005624238
- XM_005635857
- XM_014110087
- XM_005632470
- XM_014117822
- XM_014110050
- XM_005629935
- XM_014116678
- XM_005634045
- XM_005636046
- XM_014114988
- XM_531674
- XM_844693
- XM_005627548
- XM_005626742
- XM_014108913
- XM_005633878
- XM_545140
- XM_014122640
- XM_014113297
- XM_014115486
- XM_005639386
- XM_014108465
- XM_005620893
- XM_014106677
- XM_546570
- XM_014113041
- XM_014113494
- XM_014119426
- XM_014120136
- XM_003640255
- XM_005624270
- XM_005623069
- XM_014117223
- XM_014115836
- XM_014113304
- XM_005619236
- XM_014122000
- XM_014106342
- XM_014113493
- XM_005621853
- XM_005635858
- XM_014107755
- XM_003433639
- XM_005627545
- XM_014122001
- XM_845953
- XM_005624234
- XM_014106343
- XM_005636048
- XM_014106675
- XM_005641226
- XM_014116680
- XM_014116335
- XM_005639587
- XM_014112998
- XM_005624237
- XM_014116396
- XM_014108466
- XM_005632471
- XM_014107756
- XM_014108895
- XM_005625995
- XM_005627546
- XM_005632467
- XM_005621852
- XM_005640968
- XM_014108897
- XM_014121767
- XM_005626107
- XM_014110136
- XM_014122788
- XM_014116677
- XM_005640545
- XM_845749
- XM_014111067
- XM_005636839
- XM_014110287
- XM_005636044
- XM_536371
- XM_005628657
- XM_014114800
- XM_014108288
- XM_014118156
- XM_014110095
- XM_014106805
- XM_014115835
- XM_005634227
- XM_545808
- XM_014106676
- XM_014108094
- XM_005641505
- XM_005627547
- XM_005619896
- XM_005641228
- XM_014122775
- XM_014120505
- XM_005629384
- XM_014110285
- XM_005624269
- XM_014108912
- XM_005623182
- XM_014110290
- XM_014116679
- XM_845865
- XM_005617705
- XM_014112997
- XM_005629564
- XM_014122776
- XM_014108961
- XM_005624236
- XM_014111710
- XM_014122639
- XM_005632469
- XM_005636047
- XM_014110138
- XM_003433561
- XM_014115485
- XM_014122777
